Curated Gene Ontology annotations of one organism
Evidence codes: ISS sequence or structural similarity

host cell cytoplasm (cellular component, GO:0030430)
- PA (Protein PA-X): located in, ISS

host cell nucleus (cellular component, GO:0042025)
- PA: located in, ISS

Organism: Influenza A virus (A/swine/Hong Kong/81/1978(H3N2))
